Set: regulation of autophagy (GO:0010506)
Species: Saccharomyces cerevisiae
Database: YeastEnrichr library GO Biological Process 2018
Set type: genes annotated to a Gene Ontology biological process

Genes (21):
GAT1, RIM15, ATG1, HOG1, NPR3, KOG1, TOR1, PPM1, TPK1, IML1, TOR2, GCN4, SPT10, SFK1, RPH1, SFL1, NPR2, PHO23, GTR1, ATG8, GTR2
